# isradipine pharmacodynamics pathway

Organism: Rattus norvegicus
Source: Rat Genome Database Pathway Ontology annotations
Evidence codes: ISO sequence orthology

The pathway of isradipine-target interaction and of the biochemical or physiological responses to drug. The drug is a calcium channel blocker, particularly the L-type channel, used for the treatment of high blood pressure.  Genetic variations can cause differences in the response of the organism to the drug.

Genes annotated directly: ISO from SMPDB (59):
Abcc8 Abcc9 Adrb1 Agtr1a Atp1a1 Atp1a2 Atp1a3 Atp1a4 Atp1b1 Atp1b2 Atp1b3 Atp1b4 Atp2a2 Cacna1c Cacna1g Cacna1h Cacna2d2 Cacnb1 Calm1 Chrm2 Dlg1 Fxyd2 Hcn4 Itpr1 Kcna5
Kcnd3 Kcne1 Kcne2 Kcnh2 Kcnip2 Kcnj11 Kcnj2 Kcnj3 Kcnj4 Kcnj5 Kcnj8 Kcnk1 Kcnq1 Mylk Plcb1 Pln Prkaca Prkar1a Ryr2 Scn5a Slc8a1 Snta1 Sntb1 Sntb2 Tnnc1
Tnnc2 Tnni1 Tnni2 Tnni3 Tnnt1 Tnnt2 Tnnt3 Tpm1 Tpm2

Identifier: PW:0001974
Parent terms: is a isradipine drug pathway
